Organism: Canis lupus familiaris
Source: Gene Ontology annotations
Aspect: cellular component
Evidence codes: IEA electronic annotation

Genes annotated directly (1):
- TGFBR2: part of, IEA

GO term: transforming growth factor beta ligand-receptor complex
A protein complex that is formed by the association of a TGF-beta dimeric ligand with 2 molecules of each receptor molecule, TGF-beta type I receptor and TGF-beta type II receptor. The receptor molecules may form homo- or heterodimers but only once bound by the ligand.
Identifier: GO:0070021
Synonyms: TGF-beta ligand-receptor complex; TGFb ligand-receptor complex; TGFbeta ligand-receptor complex
Parent terms: is a plasma membrane signaling receptor complex; is a serine/threonine protein kinase complex
